Relations of Homo sapiens ZP1 in curated interaction databases, through Pathway Commons

ZP1 interacts with ZP2 (IntAct) [PMID 30810869]; ZP3 (IntAct) [PMID 28886344, 30810869]; ZP4 (IntAct) [PMID 30810869].